Organism: Homo sapiens
Source: Harmonizome dataset NURSA Protein Complexes
Set type: protein complex
Association: protein-protein complex associations by identification of protein in complex recovered using IP-MS
Measurement: protein complex by immuno-precipitation followed by mass spectrometry

Genes (190):
RPL11 FEN1 SEPTIN10 ANXA2 SMC1A HSP90AB1 RPLP0 RACGAP1 ENO3 MOB1A MYH14 KPNA2 MLKL JUP INF2 DNM1L RIF1 MTA2 DDX3Y RBBP4 DDX5 EHBP1L1 NDRG1 RUVBL2 BLMH
POLDIP3 HSPA6 RFC1 RPL19 ACTC1 GCN1 DYNC1H1 TUBA4A GTF3C1 IQGAP1 RFX1 HSPD1 RPS3A SF3A1 MBD3 RANGAP1 HSPA5 ALDOA SMC3 SFPQ RCC1 KPNB1 VIM SEPTIN9 GAPDH
HNRNPA1 PCBP1 TANC1 PPIA CCT7 IGFBP3 ATXN10 DDX21 HSPA1B KIF11 MKI67 RBBP5 RPS27A GTF2I LARS1 EIF4A3 RIC8A API5 CNOT1 TUBB HNRNPA2B1 CLASP2 TUBA1B SMARCA4 HDAC1
TOP2A EIF4A1 YWHAE PARP1 DDX3X CCDC50 HNRNPH2 COPZ1 TOP2B H2BC10 U2AF2 DDB1 LMNA RBM14 CCT4 COPG1 TPD52 MAPK9 EEF1A1 TTC12 MRE11 RRM2 RFC4 EEF1A2 EIF4A2
CMYA5 NUMA1 SEPTIN2 DDX19A HNRNPF HNRNPU HNRNPK RUVBL1 TPX2 EEF2 HSPA1L HSPB1 HSPA8 DARS1 ACTL6A TPR SQSTM1 MSH6 CCT3 DDX50 HLA-A MAD1L1 RXRG CSE1L HSP90AA1
RPS18 EHD4 SEC31A RPS25 TRIP13 HNRNPD MSH2 RANBP2 KIF23 GTPBP1 HUWE1 DSG1 INTS4 DDX17 RPS13 MATR3 H2AC8 SEPTIN7 PCBP2 XPO1 ARHGAP1 NOLC1 INTS1 RBM8A S100A11
CSTA DSP PUF60 UBTF SF3B3 SMARCC2 PPP1R12A TUBB6 HNRNPM CDC5L CAPZA3 CKAP5 GAPVD1 TUBA3E PRPF4 FASN HSPA9 GATAD2B DIAPH3 TRIP11 TUBB4B CCAR2 NFATC2IP CNOT12 GATAD2A
HCFC1 DCD CLASP1 STARD9 ENO1 ARHGAP29 NUDT12 RFC5 DNM2 NELFA SNRPD3 B3GLCT RBP7 TUBB3 PATL1

Gene list: BL4953 (TRIP11)
